Relations of Homo sapiens OMP in MSigDB transcription factor motif sets, through Pathway Commons

OMP has its expression controlled by FOXA1; FOXO4; OR5I1.